# glaucoma

Organism: Homo sapiens
Source: Harmonizome dataset GWASdb SNP-Disease Associations
Set type: disease
Association: gene-disease associations by manual GWAS curation
Measurement: genetic association by data aggregation from genome-wide association and other genetic association studies

An ocular disease, occurring in many forms, having as its primary characteristics an unstable or a sustained increase in the intraocular pressure which the eye cannot withstand without damage to its structure or impairment of its function. The consequences of the increased pressure may be manifested in a variety of symptoms, depending upon type and severity, such as excavation of the optic disk, hardness of the eyeball, corneal anesthesia, reduced visual acuity, seeing of colored halos around lights, disturbed dark adaptation, visual field defects, and headaches. (Dictionary of Visual Science, 4th ed). Increased pressure in the eyeball due to obstruction of the outflow of aqueous humor. (Experimental Factor Ontology, EFO_0000516)

Genes (109):
LOXL1, PTGER3, CDKN2B-AS1, CDKN2B, NEDD9, PLEKHA7, COL11A1, CAV2, RERE, SRBD1, GAS7, TMCO1, ADAMTSL1, ADAMTS16, SDR9C7, DCLK3, TXNRD2, FAT3, CADPS, PKHD1, PRKCH, ZNF827, ITPKB, SLC30A8, PDE7B,
CDKN2A, LOC643339, TNKS, LRRC4C, CSF1R, SIX6, PTPRD, BMPR1A, PPARGC1A, CDH2, PDE4D, RBFOX1, RGS6, PLB1, CPB1, FOXP1, UBR7, LOC100147773, ANKRD44, MLLT3, SATB1, SLC6A5, FOCAD, AFAP1, ATOH7,
RCAN2, WDR82, FAM169BP, TAF15, DSTYK, CRMP1, RPSAP52, PPFIBP2, NPAS3, PARD3B, MTAP, ZDHHC2, MAML2, SOD2, BABAM2, NWD2, TMTC2, CDH13, LOC729911, BBS9, HS6ST3, PXDNL, CSMD1, MARCHF1, ZSWIM3,
EBF4, DNTTIP1, GFAP, ATP8B5P, AP1S3, NTRK2, LOC100506532, COL5A1, COL8A2, ADPRS, CHEK2, DCLK1, BCAS3, FNDC3B, RFTN1, MYPN, AKAP6, LRP1B, ARID3A, IDO2, FAM53B, TRAPPC3, ABRAXAS2, LINC00290, SCFD2,
TSHR, DENND2A, RASGRF2, SDK1, ESRRG, PEX14, PIAS2, MYH9, CNTNAP2

Link: http://jjwanglab.org/gwasdb/gwasdb2/gwasdb2/go_trait/DOID:1686
